# small epididymis

Organism: Rattus norvegicus
Source: Rat Genome Database, Mammalian Phenotype annotations

decrease in the average size of the elongated structure connected to the posterior surface of the testis that transports, stores, and matures spermatozoa between testis and vas deferens

Genes whose perturbation gives this phenotype (1):
- Tp53 (tumor protein p53): PMID:28834365

Further genes annotated to more specific terms (1):
Wwox

Identifier: MP:0004930
Synonyms: decreased epididymis size
Parent terms: is a abnormal epididymis size
Child terms with annotated genes: decreased epididymis weight (1)
